Organism: Mus musculus
Source: Gene Ontology annotations
Aspect: biological process
Evidence codes: IEA electronic annotation; IMP mutant phenotype; ISO sequence orthology

Genes annotated directly (2):
- Cd44 (CD44 antigen): involved in, ISO
- Cd81 (CD81 antigen): involved in, IMP PMID:12796480; IEA; ISO

GO term: macrophage fusion
The binding and fusion of a macrophage to one or more other cells to form a multinucleated cell.
Identifier: GO:0034238
Parent terms: is a syncytium formation by cell-cell fusion
